Organism: Schizosaccharomyces pombe
Source: Gene Ontology annotations
Aspect: biological process
Evidence codes: IBA biological aspect of ancestor; IEA electronic annotation; IMP mutant phenotype; ISO sequence orthology

Genes annotated directly (5):
- SPOM_SPAC1B3.01C (uracil phosphoribosyltransferase): involved in, IEA
- uck2 (uracil phosphoribosyltransferase): involved in, IMP PMID:23695302; IEA
- urh1 (uridine ribohydrolase): involved in, ISO
- urh2 (uridine ribohydrolase): involved in, ISO
- urk1 (uridine kinase/uracil phosphoribosyltransferase): involved in, IBA

Further genes annotated to more specific terms (7):
urg2 SPOM_SPCC1020.07 pud1 tnr3 pho4 SPOM_SPCC965.14C yfh7

GO term: pyrimidine-containing compound salvage
Any process that generates a pyrimidine-containing compound, a nucleobase, nucleoside, nucleotide or nucleic acid that contains a pyrimidine base, from derivatives of them without de novo synthesis.
Identifier: GO:0008655
Parent terms: is a metabolic compound salvage; is a pyrimidine-containing compound biosynthetic process
Child terms with annotated genes: pyrimidine nucleotide salvage (6); thiamine salvage (2); pyrimidine nucleoside salvage (2); pyrimidine nucleobase salvage (1)
